Organism: Mus musculus (genes given as human orthologs)
Source: Harmonizome dataset Allen Brain Atlas Adult Mouse Brain Tissue Gene Expression Profiles
Set type: tissue
Association: gene-tissue associations by differential expression of gene across tissues
Measurement: gene expression by in situ hybridization

High expression (467):
CHCHD2 NECAP1 SPTLC3 SH2D1A AMIGO3 GATA3 TRIM59 SPA17 AKAP8 OR2T8 UBL3 BARD1 TSSK4 FAM8A1 SEC24A BECN1 NAPB NR1H4 AP2A1 TWIST2 RBSN NSUN4 SLC22A3 OMP CA13
ZSCAN10 TESPA1 AMBN FGD5 ACSL5 GIGYF1 NME1 SLC17A8 ST3GAL3 SPCS1 FAM47A RNF152 AMPD3 PDGFRL RAB30 FGFR4 GALM ZNF384 COPA RGN RUSC2 GMPS TPH2 BAP1 LTN1
SPAST AP2M1 CA3 PGM3 IL1RAPL2 OR13C8 SEMA4C CORIN NSUN6 AURKA TBCD PRSS56 CGRRF1 PGGHG ATP5MC1 SHOC2 TLE5 ORAI1 OPTN OR1L8 UBE2J1 UBE3A MAPK13 USP48 ODF4
USF2 PPM1A PCMTD1 YWHAE MPDU1 SYT9 MED21 AASDHPPT CISH NANOG PFKFB2 PALM2AKAP2 DNLZ VPS52 KRTCAP2 AP3S2 FCF1 BCKDHB PCDHAC1 REG3A EEF1D ERMP1 ANKRD24 ERMAP SLC6A4
CBFA2T2 EIF2B3 SPRYD3 NDUFA2 DDIAS YWHAQ SLC39A7 CDH23 LIMS1 RAB5A TMC1 CCDC120 CYB5B PEG3 INSL6 NDOR1 RAF1 GLS ROPN1L PDCD1 DDX3X CD69 SLCO3A1 GLB1L FAM78B
RNF34 HOXA4 PCSK4 SLC25A13 CHD5 PHLPP2 PDILT VPS18 COG5 TUBGCP3 DOK2 CRYBA2 MRPL54 TRAPPC3 CLCN5 CEBPG PSME1 ITPK1 LPAR1 HCRTR1 RMI1 CERT1 PSMA6 GUCY2F ENPP5
ACRBP MCRIP1 CHRNA5 UQCRC1 GLRB OPA1 SMAD5 RAB11A SLC29A2 SLC7A13 SPTSSB CD207 PPP1R3A CACYBP RAVER1 TRMT112 RASSF1 AP5B1 TSN PRKN MLLT11 RCAN3 ACSM5 DNAJC25 CAPZA1
NUDT22 OXSR1 ATP6V1B2 HAPLN2 CHD2 P4HTM CHCHD5 SH2D7 BBS4 TM2D3 MSTO1 POLR2M ELF2 IPO4 LTAP1 WDFY3 FAM124B AIP BLOC1S3 ZNF397 SACK1H SACK1D MAB21L1 MTF2 F2RL2
PAFAH1B3 CTBP1 CDH8 ARRDC3 FBXL17 WWP2 CRAT GPR75 CYTH2 RXRG OMD HR NUDT15 MNS1 IQCJ AMD1 TMEM127 HAPLN1 SEPTIN3 GCH1 SRFBP1 VSX2 CNBD2 RER1 TRAPPC5
GOLGA4 MAGEE2 PEBP1 PDE6C CLEC4D MAGEE1 PNMA5 CCDC32 HAUS6 WEE1 CACNB2 MSANTD4 DIP2C MED19 COLGALT1 PKNOX1 CYS1 CCNE1 PEX14 MRAP2 SF3B2 USO1 YARS1 OVGP1 RELA
SNRPD2 ZSCAN29 SPG7 PLIN3 SOX5 GPHA2 CHCHD1 ZSWIM7 A1BG DNAJC4 ETFA DDX47 KIF13B CCNDBP1 OSBPL5 LEPROTL1 MVD RAD51AP1 CNTN1 IPO9 CSTF2 NRIP2 CHAF1B SIRT4 APOC2
HSPA4L AP3B1 PLEK2 GTPBP8 PPP1R16A EMC6 HSPA9 OR4Q3 DNAJC1 GFRAL GRB7 SH3GLB2 MRPL35 ACADM PDCD1LG2 SLC35G2 CDC16 COPG1 CISD1 STARD4 TCF25 CFI VPS37A LDHD ACP7
PPP1R3D STARD10 MYOM3 EFR3B HPS3 C6orf15 SNX33 NDUFB9 SCRN1 PHB2 TRIP11 DPYD PDE7A L1CAM COL11A1 HECW1 RAC2 CLOCK RUNX1 GALNTL5 MINDY1 NDUFC1 STARD13 UTRN RIPK1
CHP1 SLC71A2 TMUB2 CLEC5A TPMT SCAND1 B3GNT8 RTRAF B3GAT3 ZNF410 SDF2 PRR5L PSMB2 ZSCAN26 DENND5A STEAP4 FIG4 AP3B2 PLXNB3 GPR61 PLB1 USP40 GPR141 FAM163A ZDHHC12
CPA5 KAT8 DCST1 HPS1 SLC25A10 CSF1 APBA1 INTS4 TRIM36 VSNL1 RAD51C MRPS31 POU2AF3 NDUFAF5 NAA80 NOP10 CLCA2 PDLIM2 ZDHHC5 SLC16A9 TBC1D8B CRB1 SLC18A2 EPCAM OR52H1
ZRANB1 FGF19 COMTD1 ADRM1 CREBZF SLC38A7 USP39 ZNF454 AMTN PLEKHM2 PALM3 APBB3 PKD1L2 CDS2 GCNT2 LRPAP1 DNAJC5G GNAT2 GOLGB1 SLC26A3 SNX6 COQ4 RRAGB FAM184A PTGER2
TAS2R42 ANTKMT TAS2R7 YES1 ZCCHC17 DDC CNTN6 FBN1 UBP1 SLC5A1 GINS1 OSBPL9 CSTB NSRP1 SLC6A1 NDRG3 SNAPC1 KLB PDCD6 PLOD1 CERS2 PCID2 THUMPD2 LAD1 MAN1B1
MINPP1 MCEMP1 CACNG1 ATP6V1A GUK1 POLR3A SLC25A27 GPHN TMEM165 ACOT13 HTR1A ACP6 FNDC8 GJB3 SLC4A3 SUPT16H DEPP1 NCKIPSD HENMT1 EMD SLC36A4 PPP2R2B PRDM2 TMBIM1 LCTL
CNTN4 ZNF398 GNG2 AKR1B1 STAT6 KRT84 AGPAT3 XCL1 HDAC6 HPF1 LYNX1 ITGB5 DNAH7 CCNH PCDHA2 SLBP IRX1

Low expression (398):
SYCP2, HPD, CCDC73, TTC16, TTC24, GNRH1, TRAM1, PRELID2, ERP27, IL23A, ENAM, OR52J3, QRFP, KCTD13, ADAM21, ATL2, PCK2, POLR1F, TP63, MMP20, NAT14, EPPIN-WFDC6, ZNF638, SCUBE1, FBXO48,
RGMB, CCDC154, PCDHGA6, TMEM212, CCDC33, ASGR2, PDE7B, FOXO1, CSTPP1, ICAM5, OBP2B, SCGB1A1, ERLIN2, MOB3C, RASL10A, SERPINA7, KRTDAP, PLEC, CHRNG, PPIL4, LTBR, IL7, MCOLN2, MAK16, CCDC12,
TOMM40, ATP4B, CPED1, HNRNPA2B1, CCDC122, TSLIG2, SERINC4, TIPE2, LPAR4, SHBG, SLAMF6, MSTN, CCDC181, CD36, INSM1, TEX46, SMO, CCDC148, CAPG, WFDC9, IL17RD, SLCO2B1, SCUBE2, SELENBP1, TROAP,
GPR63, CYB5D2, MMP10, PCDHGA5, GSAP, GJA3, RBM46, MANBAL, RTKN2, DGKI, SLC4A5, GDPGP1, SLC46A1, MIER2, SPIN4, ZDHHC18, DPEP1, GMEB2, VWA3B, H2AZ2, HOXD3, CRB2, TSPAN15, C19orf67, LYG2,
XPA, TGM1, FGF9, MS4A1, CEBPE, ATXN7, FAM90A1, GPAT2, BICDL2, ACR, GRXCR1, RAB17, FBXO6, DEPDC1, CCR5, COX7A1, RBM22, BFSP2, CALHM6, MET, BAG4, CPA2, SATB2, SORCS2, CASP3,
TBX19, SPAG8, RRP9, TTPAL, AP4S1, GLRX2, COL23A1, LRG1, PCDHA13, PRRG1, ZC3H3, PLA2G4D, FIRRM, TBC1D22B, DBX2, CHDH, PHF21A, EQTN, GABRA5, FAAP24, KCNK5, SCAMP2, CPLX3, EYA2, XYLB,
ROBO2, C16orf46, PCCA, LOC152586, PDLIM4, GRAP, TMEM37, PIRT, ZBTB37, CRTC1, TNFRSF18, USP15, MMRN1, HSF5, UNC13C, GNL1, VSIG4, PEX11G, CYP2R1, ZNF436, CD14, CLDN6, MAP3K5, SERPINA10, DIAPH3,
SP6, MMD, TSLIG3A, KLC3, C1orf53, ATP6V1G3, FRMD6, KRT39, C2, SOST, RASL11B, MMP28, RASAL3, GSTO2, PSMD8, SLC4A11, DRP2, ERRFI1, TFAP2B, OCA2, AADACL4, DHRS7B, WWC2, IQGAP3, IWS1,
THAP11, PKD2, MRC2, MYBPC1, DLC1, TMEM132D, HK3, CFAP45, CYSLTR2, PHEX, SIL1, ACKR5, SLC35G6, ZNF335, EDNRB, OR1D2, NAGLU, CABP5, CSE1L, POR, LCP2, F11R, DDO, PCGF5, F2RL3,
SKA1, SERPINA6, CREB3L4, SEPTIN12, GPR137C, TARDBP, RASA3, VEGFC, SERPINB9, RAB5B, OOSP2, LRP4, TTC28, B3GNT2, VCPKMT, DNAJC5B, IL17RA, TM9SF1, PLA2R1, PHRF1, SP110, CHODL, HRH3, DNAJB5, TAF1C,
NPM3, MEGF10, ORC4, NMI, PFN4, HYCC1, FBXO22, GPR15, ITGAL, ALG10, OR5AR1, MED25, PRM3, GFER, ZPLD1, CXCL17, CFAP90, TTC36, EYA1, CCDC175, HOXB9, LAMC3, CBFB, SAXO2, NOC4L,
C9orf78, TAGLN2, ITGB3, WDR73, KRCC1, ESRP1, PRKAA2, CA7, FRAT2, ADAD1, PIK3R6, PIEZO2, ORAI3, TPM3, LOC728763, CIZ1, CSF2RA, KCNK4, PSKH1, GULP1, ITPRID1, MPIG6B, HEBP1, LPAR2, NUP62,
TMEM86A, PRDX6, CKMT2, MBD3, NLRP3, RUMY1, GCM1, ST3GAL2, CTSW, HHIPL1, THEM5, PIGA, DRC5, DOT1L, DHX32, RBP3, BKGD, MALT1, PLXND1, RAPGEF1, CYTH1, MARK3, PPP1R3G, SPTY2D1, FRS2,
EPC2, ADAM10, TREH, TTC13, CNKSR1, EBNA1BP2, POGK, TMEM42, TGM4, NR6A1, ARB2A, DDX54, PCGF2, FAM163B, CALB1, THAP12, KIF9, ZNF775, LINGO3, HEYL, LENEP, OR51T1, PCDH8, TAAR2, ATP6V0D2,
ZNF287, BSND, TRIM65, MS4A2, SEH1L, SLK, LIMD2, NDST3, LIMA1, FAM81A, U2AF2, RAB23, MYOC, UHRF2, CLEC12B, BRI3, MTMR3, PRND, IFT57, CCND3, ADGRD1, ANO9, SLC36A3, CXCR3, SLC28A1,
DNAH5, EMID1, IER5L, ITPRIPL1, TBC1D10A, APOA1, LRRC8B, KRT24, MAP10, SH3D19, FAM171A1, PRKCG, SNRPA1, VIPAS39, PDE8B, AP1S3, FOXR2, C1QTNF2, PNP, ADGRE1, GLCE, SF3B3, UNC13D

Gene list: Superior central nucleus raphe, lateral part
